Organism: Homo sapiens
Source: ChEA3 tissue library, ovary
Content: genes co-expressed with the factor in samples of this tissue

Co-expressed genes (300):
WFIKKN2, RP11-973N13.2, RP11-174F8.1, CICP17, SAPCD2P1, FYB1, MEIS3, TUBB8B, NUS1P3, TUBAP1, ZNF629, RP11-307E17.11, CLRN1, GIMAP6, RP11-274J2.1, HNRNPA1P33, RNF4, MKRN2OS, RP11-432M8.3, CHCHD3P3, RP11-321E2.9, ARID3C, NECTIN1, HNRNPA1P60, IGKV3D-31,
ARSLP1, CHCHD2P2, RP11-383J24.2, SCRT2, RP11-321E2.8, RP11-1348G14.7, CTC-273B12.7, PRKXP1, RP11-476I15.6, TTC9B, CACNG3, AIFM3, LINGO1, RP13-26D14.2, CFAP58, GOLGA6L11P, ZBTB24, NAXE, BOLA3P3, CROCCP4, AC005014.5, RPL29P24, CPNE2, HBM, SP2,
IGLVIVOR22-2, RBP2, CYLC2, PRKCG, RP11-8L18.3, HNRNPA1P39, CYP4F24P, PDPK2P, AC009133.23, SLC25A38P1, RP11-646I6.3, RP11-321E2.2, CILK1, RHBDF2, CIBAR1P1, KNCN, PHF21B, RP11-330M2.4, GOLM2P1, RP11-432M8.4, RP11-598O12.1, EPHB3, RAB1A, WDR38, KCNK10,
SLC2A10, PMF1-BGLAP, CTC-559E9.9, MAP4K5, WTIP, MBTD1, RP11-104G3.7, ELOVL6, CNTFR, GP5, PRDM11, DNAAF3, IGHV3OR15-7, ISLR2, RHBDL2, RND2, RP11-347H15.6, EFL1P1, RP11-511P7.4, TSSK6, ATP6V0A2, LCN12, SULT4A1, SALL4P2, GSTT2,
AC097374.2, TCF20, PATL2, POLM, RP11-64B16.2, HLA-G, RP11-15J10.8, RPS27P26, ANO7, RP11-467J12.3, SNX25, GPX6, HNRNPA1P7, PGBD5, RP11-876N24.1, LDHBP1, CC2D1B, INSM2, EMILIN3, ARL4AP2, LRRC75B, TFAP2D, TMCC2, H2AC15, AC130360.8,
RP11-565P22.6, ARHGEF1, RP13-580B18.2, SDHAF1, IGSF9B, METTL15, EDF1, TPGS1, DRD4, HUNK, TTC22, PLIN5, RP11-428L21.2, CCDC22, SUSD1, SCRG1, HSPA1B, RP11-432M8.9, AURKC, LRRD1, IRX6, GOLGA6L17P, RPL17P1, AC009299.5, IKBKGP1,
PRSS46P, CILP, CHADL, FAM78A, DEFA1, AMER1, RARRES2P4, AARS2, UBP1, RP11-139E19.2, SPATA20, PCDHGB2, PPP1R12C, UNC45B, KRT8P37, KCNH2, CIPC, NELFE, CA7, RP11-214O14.1, TAOK2, TOM1, MYBBP1A, CD244, KCNJ11,
MTCO1P40, ATP13A2, RP11-191H23.1, AF146191.1, RP11-365H23.1, PMS2P7, NOD1, ACTL6B, RP4-796I17.5, RPS18P1, PNMA6B, TLCD3B, CNNM3, CTD-2574D22.6, H3P4, AC093724.2, RP11-1023L17.2, SETD2, COX5BP3, MARCHF6, NEK8, RABGAP1L, BTN2A2, DDX43, OLFM1,
GABRB3, C10orf53, LZTR1, MON1A, AC096582.8, RPL29P7, RP4-551E13.2, ZSCAN2, SRRM3, EIF2B4, CYP4F11, DZIP1L, HRK, EPHB6, MAPK11, RTBDN, GRAMD4P8, ACY3, RP4-756H11.4, POU5F1P3, ALOX5, RNF166, GUSBP3, MTND2P28, DOCK8,
MEGF11, RP5-1057J7.1, PILRB, TEX2, IQCN, CCDC107, RP3-342P20.2, SKI, ALDH16A1, SYT17, AP1G2, DCUN1D2, CHST5, PCDHA2, DMAP1, TTC7B, SEZ6L, HNRNPA1P50, CHST8, SEPTIN3, PCDHA8, TET1, WSCD1, NINJ2, TEPSIN,
GRIK5, MTERF4, TMEM108, TCF15, SCRT1, ARMC2, RP11-112L18.1, NXPH3, RP11-700F16.2, SAP130, GAS1, KB-1205A7.1, CHRNB4, SIM2, DUSP23, RBM43P1, STAG3L3, KCNH3, WASH7P, IL21R, E2F8, PCDHA14, SNCAIP, SART1, TPBGL,
ATXN2, PALD1, RP11-12A20.6, SLC37A2, IGDCC3, EOLA1, SPIRE1, IRF2, PYCARD, LRCH3, SCUBE2, HLA-DRB8, PCDHGB8P, FBXL15, LA16C-60H5.7, SCO2, KCNH4, PCDHGB1, RPL7P41, SLC30A3, SYP, CCDC28B, MAMLD1, RPL29P23, PDZRN3

Transcription factor: SOX9 (SRY-box transcription factor 9)
